Relations of Homo sapiens GRIK3 in MSigDB transcription factor motif sets, through Pathway Commons

GRIK3 has its expression controlled by AHR; BPTF; CDX2; EBF2; ESRRA; FOXC1; FOXF2; FOXJ1; FOXO1; FOXO4; FOXQ1; GATA1; GTF3A; LEF1; MAZ; MECOM; MEIS1; MYOD1; MYOG; NFE2L1; NR1H4; PAX2; PAX4; POU2F1; POU6F1.
GRIK3 has its expression controlled by REPIN1; RORA; RXRA; TCF12; TCF3; TFAP2A; TFAP2C; TFAP4; TFDP1; UBP1; ZBTB14; ZEB1; ZIC3.